V3R.pppp
Caenorhabditis elegans, Alliance of Genome Resources curated wild-type expression

post-embryonic cell of pedigree V3R.pppp

Identifier: WBbt:0007431
Parent terms: is a post-embryonic cell

Genes expressed here (1):
- lin-42 (PAS domain-containing protein;Period protein homolog lin-42): (Nematoda Life Stage, in situ reporter) PMID:10550049
